GO term: negative regulation of activin receptor signaling pathway
Species: Homo sapiens
Database: Gene Ontology annotations
Description: Any process that stops, prevents, or reduces the frequency, rate or extent of the activity of any activin receptor signaling pathway.
Identifier: GO:0032926
Synonyms: down regulation of activin receptor signaling pathway; down-regulation of activin receptor signaling pathway; downregulation of activin receptor signaling pathway; negative regulation of activin receptor signalling pathway
Parent terms: is a regulation of activin receptor signaling pathway; is a negative regulation of transmembrane receptor protein serine/threonine kinase signaling pathway
Regulates: negatively regulates activin receptor signaling pathway
Child terms with annotated genes: negative regulation of nodal signaling pathway (5)
Aspect: biological process
Evidence codes: IBA biological aspect of ancestor; IDA direct assay; IEA electronic annotation; IMP mutant phenotype; ISS sequence or structural similarity

Genes annotated directly (14):
- ACVR1 (activin A receptor type 1): involved in, IMP PMID:9884026
- CER1 (cerberus 1, DAN family BMP antagonist): involved in, IDA PMID:9660951; ISS; IEA
- FKBP1A (FKBP prolyl isomerase 1A): involved in, IDA PMID:16720724
- FST (follistatin): involved in, IDA PMID:11948405; IDA PMID:12697670; IMP (has input ACVR1) PMID:12702211; IBA
- FSTL3 (follistatin like 3): involved in, IDA PMID:11948405; IDA PMID:12697670; IBA
- IGSF1 (immunoglobulin superfamily member 1): involved in, IDA PMID:11266516
- INHA (inhibin subunit alpha): involved in, IDA PMID:10652306
- INHBA (inhibin subunit beta A): involved in, IDA PMID:10652306
- LEMD3 (LEM domain containing 3): involved in, IDA PMID:15647271
- MAGI2 (membrane associated guanylate kinase, WW and PDZ domain containing 2): involved in, ISS
- SKI (SKI proto-oncogene): involved in, IDA PMID:14699069
- SMAD6 (SMAD family member 6): involved in, IDA PMID:16720724; IEA
- SMAD7 (SMAD family member 7): involved in, IDA PMID:16720724; IEA
- SMURF1 (SMAD specific E3 ubiquitin protein ligase 1): involved in, IDA PMID:16720724

Further genes annotated to more specific terms (4):
- DACT2 (dishevelled binding antagonist of beta catenin 2)
- DAND5 (DAN domain BMP antagonist family member 5)
- NCLN (nicalin)
- NOMO3 (NODAL modulator 3)
